GO term: cytosolic large ribosomal subunit
Species: Candida albicans SC5314
Database: Gene Ontology annotations
Description: The large subunit of a ribosome located in the cytosol.
Identifier: GO:0022625
Parent terms: is a large ribosomal subunit; part of cytosolic ribosome
Aspect: cellular component
Evidence codes: IBA biological aspect of ancestor; IGI genetic interaction; ISS sequence or structural similarity; TAS traceable author statement

Genes annotated directly (6):
- RDN25 (25S ribosomal RNA): part of, TAS PMID:8464743
- RDN5 (5S ribosomal RNA): part of, TAS PMID:15123810
- RDN58 (5.8S ribosomal RNA): part of, TAS PMID:8233804
- RPL29 (60S ribosomal protein eL29): part of, ISS PMID:9364745; IBA
- RPL32 (60S ribosomal protein eL32): part of, IGI with SGD:S000000188 PMID:20949076; IBA
- RPL39 (60S ribosomal protein eL36): part of, ISS PMID:9364745; IBA

Genes annotated directly: part of, IBA (42):
- CAALFM_C102330CA (60S ribosomal protein uL24)
- CAALFM_C105720WA (60S ribosomal protein uL30)
- CAALFM_C106470WA (60S ribosomal protein eL39)
- CAALFM_C106890CA (60S ribosomal protein eL34)
- CAALFM_C205410WA (60S ribosomal protein eL31)
- CAALFM_C205710CA (60S ribosomal protein eL33)
- RPL10 (60S ribosomal protein uL16)
- RPL10A (60S ribosomal protein uL1)
- RPL11 (60S ribosomal protein uL5)
- RPL12 (60S ribosomal protein uL11)
- RPL13 (60S ribosomal protein eL13)
- RPL14 (60S ribosomal protein eL14)
- RPL15A (60S ribosomal protein eL15)
- RPL16A (60S ribosomal protein uL13)
- RPL17B (60S ribosomal protein uL22)
- RPL18 (60S ribosomal protein eL18)
- RPL19A (60S ribosomal protein eL19)
- RPL2 (60S ribosomal protein uL2)
- RPL20B (60S ribosomal protein eL20)
- RPL21A (60S ribosomal protein eL21)
- RPL23A (60S ribosomal protein uL14)
- RPL24A (60S ribosomal protein eL24)
- RPL25 (60S ribosomal protein uL23)
- RPL27A (60S ribosomal protein eL27)
- RPL28 (60S ribosomal protein uL15)
- RPL3 (60S ribosomal protein uL3)
- RPL30 (60S ribosomal protein eL30)
- RPL35 (60S ribosomal protein uL29)
- RPL37B (60S ribosomal protein eL37)
- RPL38 (60S ribosomal protein eL38)
- RPL42 (60S ribosomal protein eL42)
- RPL43A (60S ribosomal protein eL43)
- RPL4B (60S ribosomal protein uL4)
- RPL5 (60S ribosomal protein uL18)
- RPL6 (60S ribosomal protein eL6)
- RPL7 (Rpl7p)
- RPL82 (60S ribosomal protein eL8)
- RPL8B (60S ribosomal protein eL8)
- RPL9B (60S ribosomal protein uL6)
- RPP0 (60S ribosomal protein uL10)
- RPP1A (ribosomal protein P1)
- RPP1B (ribosomal protein P1 beta)
